# cataract 44

Organism: Homo sapiens
Source: GenCC gene-disease validity submissions

Genes (1):
- LSS (lanosterol synthase): limited (autosomal recessive, Ambry Genetics); strong (autosomal recessive, Labcorp Genetics (formerly Invitae)) PMID:26200341 PMID:27626380; strong (autosomal recessive, G2P); strong (autosomal recessive, PanelApp Australia) PMID:30723320

Identifier: MONDO:0014673
